# chemical compound accumulation: decreased (sodium(1+))

Organism: Saccharomyces cerevisiae S288C
Source: Saccharomyces Genome Database phenotype annotations

Genes whose perturbation gives this phenotype (49):
- ACF4 (Acf4p): null, systematic mutation set PMID:23151179
- ADK1 (adenylate kinase ADK1): null, systematic mutation set PMID:23151179
- ARO2 (bifunctional chorismate synthase/riboflavin reductase): null, systematic mutation set PMID:23151179
- ASE1 (Ase1p): null, systematic mutation set PMID:23151179
- AST2 (Ast2p): null, systematic mutation set PMID:23151179
- BUD23 (18S rRNA (guanine1575-N7)-methyltransferase): null, systematic mutation set PMID:23151179
- COA3 (Coa3p): null, systematic mutation set PMID:23151179
- CSE2 (Cse2p): null, systematic mutation set PMID:23151179
- CSM2 (Csm2p): null, systematic mutation set PMID:23151179
- DSS1 (exoribonuclease II): null, systematic mutation set PMID:23151179
- EAF6 (Eaf6p): null, systematic mutation set PMID:23151179
- FAP1 (Fap1p): null, systematic mutation set PMID:23151179
- FMC1 (Fmc1p): null, systematic mutation set PMID:23151179
- FYV4 (mitochondrial 37S ribosomal protein mS41 FYV4): null, systematic mutation set PMID:23151179
- HAL5 (protein kinase HAL5): overexpression, classical genetics, treated with NaCl (1M for 3 hours) PMID:10207057
- HER2 (glutamyl-tRNA(Gln) amidotransferase subunit HER2): null, systematic mutation set PMID:23151179
- HFI1 (Hfi1p): null, systematic mutation set PMID:23151179
- HMT1 (protein-arginine omega-N methyltransferase HMT1): null, systematic mutation set PMID:23151179
- HUL5 (ubiquitin-ubiquitin ligase HUL5): null, systematic mutation set PMID:23151179
- INO1 (inositol-3-phosphate synthase INO1): null, systematic mutation set PMID:23151179
- KTI11 (Kti11p): null, systematic mutation set PMID:23151179
- LOG1 (Log1p): null, systematic mutation set PMID:23151179
- MHF2 (Mhf2p): null, systematic mutation set PMID:23151179
- MID1 (Mid1p): null, systematic mutation set PMID:23151179
- MRPL33 (mitochondrial 54S ribosomal protein uL30m MRPL33): null, systematic mutation set PMID:23151179
- MRPS12 (mitochondrial 37S ribosomal protein uS12m MRPS12): null, systematic mutation set PMID:23151179
- MSE1 (glutamate--tRNA ligase MSE1): null, systematic mutation set PMID:23151179
- OPI9 (Dubious open reading frame; unlikely to encode a functional protein, based on available experimental and comparative sequence data; partially overlaps the verified ORF VRP1/YLR337C): null, systematic mutation set PMID:23151179
- PCL9 (Pcl9p): null, systematic mutation set PMID:23151179
- PDA1 (pyruvate dehydrogenase (acetyl-transferring) subunit E1 alpha): null, systematic mutation set PMID:23151179
- PIL1 (lipid-binding protein PIL1): null, systematic mutation set PMID:23151179
- PPM2 (tRNA methyltransferase PPM2): null, systematic mutation set PMID:23151179
- RPL27A (60S ribosomal protein eL27 RPL27A): null, systematic mutation set PMID:23151179
- SAT4 (serine/threonine protein kinase SAT4): overexpression, classical genetics, treated with NaCl (1M for 3 hours) PMID:10207057
- SKY1 (serine/threonine protein kinase SKY1): null, systematic mutation set PMID:23151179
- SNX4 (Snx4p): null, systematic mutation set PMID:23151179
- SRB5 (Srb5p): null, systematic mutation set PMID:23151179
- THP1 (Thp1p): null, systematic mutation set PMID:23151179
- TLD1 (triglyceride-associated lipolysis regulator TLD1): overexpression, classical genetics, amphotericin B (0.2-0.3μg/ml), decrease in intracellular sodium levels in the AmB-treated overexpression strain compared to wt PMID:39245192; overexpression, classical genetics, amphotericin B (0.2μg/ml) | caspofungin (0.2μg/ml), decreased intracellular sodium levels in the AmB- CAS-treated overexpression strain compared to wt PMID:39245192
- UNG1 (uracil-DNA glycosylase): null, systematic mutation set PMID:23151179
- VPS45 (Vps45p): null, systematic mutation set PMID:23151179
- VRP1 (Vrp1p): null, systematic mutation set PMID:23151179
- WHI2 (Whi2p): null, systematic mutation set PMID:23151179
- YGL140C (uncharacterized protein): null, systematic mutation set PMID:23151179
- YHR175W-A (uncharacterized protein): null, systematic mutation set PMID:23151179
- YIR016W (uncharacterized protein): null, systematic mutation set PMID:23151179
- YJL175W: null, systematic mutation set PMID:23151179
- YPL264C (uncharacterized protein): null, systematic mutation set PMID:23151179
- ZAP1 (Zap1p): null, systematic mutation set PMID:23151179

Parent terms: is a chemical compound accumulation: decreased
